Disease: multiple epiphyseal dysplasia 1
Species: Xenopus laevis
Database: Alliance of Genome Resources disease annotations
Description: A multiple epiphyseal dysplasia that has material basis in heterozygous mutation in the COMP gene on chromosome 19p13.
Identifier: DOID:0070303
Synonyms: EDM1; MED1; multiple epiphyseal dysplasia, cartilage oligomeric matrix protein related; multiple epiphyseal dysplasia, COMP-related; MULTIPLE EPIPHYSEAL DYSPLASIA TYPE 1; polyepiphyseal dysplasia type 1
Parent terms: is a autosomal dominant disease; is a multiple epiphyseal dysplasia
Evidence codes: IEA electronic annotation

Associated genes (2):
- comp.L (cartilage oligomeric matrix protein L homeolog): implicated via orthology, IEA based on COMP (Hsa)
- comp.S (cartilage oligomeric matrix protein S homeolog): implicated via orthology, IEA based on COMP (Hsa)
